Set: hsa-miR-551a
Species: Homo sapiens
Database: Harmonizome dataset TargetScan Predicted Nonconserved microRNA Targets
Link: http://www.targetscan.org/cgi-bin/targetscan/vert_70/targetscan.cgi?mirg=hsa-miR-551a
Set type: microRNA
Association: target gene-microRNA associations predicted using nonconserved miRNA seed sequences
Measurement: association by computational motif search

Genes (40):
- PJA1 (praja ring finger ubiquitin ligase 1)
- TRIM31 (tripartite motif containing 31)
- CASP2 (caspase 2)
- MAP3K21 (mitogen-activated protein kinase kinase kinase 21)
- F2RL3 (F2R like thrombin or trypsin receptor 3)
- HES7 (hes family bHLH transcription factor 7)
- CRB2 (crumbs cell polarity complex component 2)
- ANGPTL4 (angiopoietin like 4)
- ZNF280C (zinc finger protein 280C)
- SPATA31D4 (SPATA31 subfamily D member 4)
- SPATA31D3 (SPATA31 subfamily D member 3)
- TLCD4 (TLC domain containing 4)
- TMPRSS4 (transmembrane serine protease 4)
- PGAM5 (PGAM family member 5, mitochondrial serine/threonine protein phosphatase)
- PELI3 (pellino E3 ubiquitin protein ligase family member 3)
- PDE4DIP (phosphodiesterase 4D interacting protein)
- CACNA1B (calcium voltage-gated channel subunit alpha1 B)
- MAGIX (MAGI family member, X-linked)
- PNKD (PNKD metallo-beta-lactamase domain containing)
- WDFY4 (WDFY family member 4)
- SCG3 (secretogranin III)
- NRIP2 (nuclear receptor interacting protein 2)
- PLEKHA5 (pleckstrin homology domain containing A5)
- SMPD4 (sphingomyelin phosphodiesterase 4)
- TRPM7 (transient receptor potential cation channel subfamily M member 7)
- STN1 (STN1 subunit of CST complex)
- NTRK2 (neurotrophic receptor tyrosine kinase 2)
- DISC1 (DISC1 scaffold protein)
- RRP15 (ribosomal RNA processing 15 homolog)
- NCOA4 (nuclear receptor coactivator 4)
- TCHH (trichohyalin)
- RNF168 (ring finger protein 168)
- CDK17 (cyclin dependent kinase 17)
- ZNF35 (zinc finger protein 35)
- EPPK1 (epiplakin 1)
- MRS2 (magnesium transporter MRS2)
- UQCRQ (ubiquinol-cytochrome c reductase complex III subunit VII)
- CHST11 (carbohydrate sulfotransferase 11)
- DOK6 (docking protein 6)
- SDHC (succinate dehydrogenase complex subunit C)
